# Transmembrane receptors (TM-R)

Organism: Drosophila melanogaster
Source: FlyBase gene groups

Ligand-gated chloride channel subunits (LGCC) (12):
- Lcch3 (Ligand-gated chloride channel homolog 3)
- ort (ora transientless)
- CG6927 (uncharacterized protein)
- HisCl1 (Histamine-gated chloride channel subunit 1)
- pHCl-1 (pH-sensitive chloride channel 1)
- GluClalpha (Glutamate-gated chloride channel subunit alpha)
- Rdl (Resistant to dieldrin)
- alka (alkaliphile)
- pHCl-2 (pH-sensitive chloride channel 2)
- CG8916 (uncharacterized protein)
- SecCl (Secretory chloride channel)
- Grd (Glycine receptor)

Scavenger-like receptors (SCAVL) (30):
- CG10345 (uncharacterized protein)
- CG2736 (uncharacterized protein)
- CG31741 (uncharacterized protein)
- CG3829 (uncharacterized protein)
- CG40006 (uncharacterized protein)
- CG7227 (uncharacterized protein)
- crq (croquemort)
- drpr (draper)
- dsb (debris buster)
- eater (eater)
- emp (epithelial membrane protein)
- NimA (Nimrod A)
- NimB1 (Nimrod B1)
- NimB2 (Nimrod B2)
- NimB3 (Nimrod B3)
- NimB4 (Nimrod B4)
- NimB5 (Nimrod B5)
- NimC1 (Nimrod C1)
- NimC2 (Nimrod C2)
- NimC3 (Nimrod C3)
- NimC4 (Nimrod C4)
- ninaD (neither inactivation nor afterpotential D)
- pes (peste)
- santa-maria (scavenger receptor acting in neural tissue and majority of rhodopsin is absent)
- Snmp1 (Sensory neuron membrane protein 1)
- Snmp2 (Sensory neuron membrane protein 2)
- Sr-CI (Scavenger receptor class C, type I)
- Sr-CII (Scavenger receptor class C, type II)
- Sr-CIII (Scavenger receptor class C, type III)
- Sr-CIV (Scavenger receptor class C, type IV)

Down syndrome cell-adhesion molecules (DSCAM) (4):
- Dscam2 (Down syndrome cell adhesion molecule 2)
- Dscam3 (Down syndrome cell adhesion molecule 3)
- Dscam4 (Down syndrome cell adhesion molecule 4)
- Dscam1 (Down syndrome cell adhesion molecule 1)

Unclassified transmembrane receptors (TMR-U) (10):
arr, dome, et, fra, lili, N, Nrt, otk2, ptc, unc-5

Side family (SIDE) (8):
side, side-II, side-III, side-IV, side-V, side-VI, side-VII, side-VIII

G protein coupled receptors (GPCR) (117):
5-HT1A, 5-HT1B, 5-HT2A, 5-HT2B, 5-HT7, AdoR, AkhR, AstA-R1, AstA-R2, AstC-R1, AstC-R2, boss, CapaR, CCAP-R, CCHa1-R, CCHa2-R, CCKLR-17D1, CCKLR-17D3, CG12290, CG13229, CG13575, CG13579, CG13995, CG15614, CG30340,
CG31760, CG32447, CG32547, CG33639, CG4313, CG43795, CG44153, CG7497, Cirl, CNMaR, CrzR, Dh31-R, Dh44-R1, Dh44-R2, Dop1R1, Dop1R2, Dop2R, DopEcR, ETHR, FMRFaR, fz, fz2, fz3, fz4, GABA-B-R1,
GABA-B-R2, GABA-B-R3, hec, Ktch, Lgr1, Lgr3, Lgr4, Lkr, mAChR-A, mAChR-B, mAChR-C, Mayo, mGluR, moody, MsR1, MsR2, mth, mthl1, mthl10, mthl11, mthl12, mthl13, mthl14, mthl15, mthl2,
mthl3, mthl4, mthl5, mthl6, mthl7, mthl8, mthl9, mtt, ninaE, NPFR, Oamb, Oct-TyrR, Octalpha2R, Octbeta1R, Octbeta2R, Octbeta3R, Pdfr, PK1-R, PK2-R1, PK2-R2, Proc-R, Remo, Rh2, Rh3, Rh4,
Rh5, Rh6, Rh7, rk, RYa-R, SIFaR, smo, smog, sNPF-R, SPR, stan, TkR86C, TkR99D, Tre1, TrissinR, TyrR, TyrRII

Cadherins (CDH) (17):
- Cad74A (Cadherin 74A)
- Cad86C (Cadherin 86C)
- Cad87A (Cadherin 87A)
- Cad88C (Cadherin 88C)
- Cad89D (Cadherin 89D)
- Cad96Ca (Cadherin 96Ca)
- Cad96Cb (Cadherin 96Cb)
- Cad99C (Cadherin 99C)
- CadN (Cadherin-N)
- CadN2 (Cadherin-N2)
- Cals (Calsyntenin)
- ds (dachsous)
- ft (fat)
- kug (kugelei)
- Ret (Ret oncogene)
- shg (shotgun)
- stan (starry night)

Plexins (PLXN) (2):
PlexB, PlexA

Receptor related to tyrosine kinase (RYK) (3):
- dnt (doughnut on 2)
- drl (derailed)
- Drl-2 (Derailed 2)

Tgf-beta receptor family (TGF-R) (5):
babo, put, sax, tkv, wit

Tumor necrosis factor receptors (TNFR) (2):
grnd wgn

Receptor tyrosine kinases (RTK) (17):
- Alk (Anaplastic lymphoma kinase)
- btl (breathless)
- Cad96Ca (Cadherin 96Ca)
- CG3277 (uncharacterized protein)
- Ddr (Discoidin domain receptor)
- Egfr (Epidermal growth factor receptor)
- Eph (Eph receptor tyrosine kinase)
- htl (heartless)
- InR (Insulin-like receptor)
- Nrk (Neurospecific receptor kinase)
- otk (off-track)
- Pvr (PDGF- and VEGF-receptor related)
- Ret (Ret oncogene)
- Ror (Ror)
- sev (sevenless)
- Tie (Tie-like receptor tyrosine kinase)
- tor (torso)

Chemoreceptors (CHEMOR) (134):
Or9a, Or67b, Or59c, Or67d, Gr22a, Or45b, Or45a, Or59a, Gr59f, Or85e, Gr85a, Gr66a, Gr47a, Or22a, Or67a, Gr64f, Or2a, Or98b, Gr39b, Gr63a, OtopLa, Gr59d, Or23a, OtopLc, Gr97a,
Gr21a, Gr22b, Or33c, Or65a, Or85c, Gr36a, Or13a, Gr57a, Gr32a, Or7a, Gr9a, Gr64e, Or49a, Or10a, Gr58b, Or33a, Gr39a, Grl36b, GrlHz, Gr10b, Gr36c, Or19b, Gr64c, Gr59c, Grl62b,
Gr89a, Gr36b, Grl62c, Or65b, Or65c, Gr98c, Gr59b, Gr64d, Or1a, Gr28b, Gr58c, Gr22e, Gr98d, Gr59a, Gr93d, Gr61a, Gr64b, Or71a, Or22c, Or94a, Or82a, Gr47b, Or85f, Or47b, Gr43a,
Or92a, Grl58a, Or19a, Or85a, Gr23a, Or30a, Grl62a, Gr92a, Or22b, Gr8a, Or85d, Grl40a, Or46a, Or85b, Or94b, Or35a, Or43a, Or88a, Or42b, Gr5a, Gr10a, Gr94a, Or83a, Gr33a, Or69a,
Or49b, Gr22d, Or56a, Gr22c, Grl36a, Or63a, Gr22f, Gr59e, Or33b, Grl43a, Or67c, Gr93c, Gr58a, Or59b, Gr64a, Or24a, Or83c, Or74a, Grl65a, Or98a, Gr77a, Gr68a, Gr98b, Gr28a, Gr2a,
phtf, Or43b, Or42a, OtopLb, Or47a, Gr98a, Orco, Gr93a, Gr93b

Klingon subfamily of wirins (KLG) (4):
CG7166, CG34353, wrapper, klg

Toll receptors (TLR) (9):
- 18w (18 wheeler)
- MstProx (MstProx)
- Tehao (tehao)
- Tl (Toll)
- Toll-4 (Toll-4)
- Toll-6 (Toll-6)
- Toll-7 (Toll-7)
- Toll-9 (Toll-9)
- Tollo (tollo)

Ionotropic glutamate receptor superfamily (IGLURS) (74):
- CG11155 (uncharacterized protein)
- clumsy (clumsy)
- Ekar (Eye-enriched kainate receptor)
- GluRIA (Glutamate receptor IA)
- GluRIB (Glutamate receptor IB)
- GluRIIA (Glutamate receptor IIA)
- GluRIIB (Glutamate receptor IIB)
- GluRIIC (Glutamate receptor IIC)
- GluRIID (Glutamate receptor IID)
- GluRIIE (Glutamate receptor IIE)
- Grik (grik)
- Ir100a (Ionotropic receptor 100a)
- Ir10a (Ionotropic receptor 10a)
- Ir11a (Ionotropic receptor 11a)
- Ir20a (Ionotropic receptor 20a)
- Ir21a (Ionotropic receptor 21a)
- Ir25a (Ionotropic receptor 25a)
- Ir31a (Ionotropic receptor 31a)
- Ir40a (Ionotropic receptor 40a)
- Ir41a (Ionotropic receptor 41a)
- Ir47a (Ionotropic receptor 47a)
- Ir48b (Ionotropic receptor 48b)
- Ir48c (Ionotropic receptor 48c)
- Ir51b (Ionotropic receptor 51b)
- Ir52a (Ionotropic receptor 52a)
- Ir52b (Ionotropic receptor 52b)
- Ir52c (Ionotropic receptor 52c)
- Ir52d (Ionotropic receptor 52d)
- Ir54a (Ionotropic receptor 54a)
- Ir56a (Ionotropic receptor 56a)
- Ir56b (Ionotropic receptor 56b)
- Ir56c (Ionotropic receptor 56c)
- Ir56d (Ionotropic receptor 56d)
- Ir60a (Ionotropic receptor 60a)
- Ir60b (Ionotropic receptor 60b)
- Ir60d (Ionotropic receptor 60d)
- Ir60e (Ionotropic receptor 60e)
- Ir62a (Ionotropic receptor 62a)
- Ir64a (Ionotropic receptor 64a)
- Ir67a (Ionotropic receptor 67a)
- Ir67b (Ionotropic receptor 67b)
- Ir67c (Ionotropic receptor 67c)
- Ir68a (Ionotropic receptor 68a)
- Ir68b (Ionotropic receptor 68b)
- Ir75a (Ionotropic receptor 75a)
- Ir75b (Ionotropic receptor 75b)
- Ir75c (Ionotropic receptor 75c)
- Ir75d (Ionotropic receptor 75d)
- Ir76a (Ionotropic receptor 76a)
- Ir76b (Ionotropic receptor 76b)
- Ir7a (Ionotropic receptor 7a)
- Ir7b (Ionotropic receptor 7b)
- Ir7c (Ionotropic receptor 7c)
- Ir7d (Ionotropic receptor 7d)
- Ir7e (Ionotropic receptor 7e)
- Ir7f (Ionotropic receptor 7f)
- Ir7g (Ionotropic receptor 7g)
- Ir84a (Ionotropic receptor 84a)
- Ir85a (Ionotropic receptor 85a)
- Ir87a (Ionotropic receptor 87a)
- Ir8a (Ionotropic receptor 8a)
- Ir92a (Ionotropic receptor 92a)
- Ir93a (Ionotropic receptor 93a)
- Ir94a (Ionotropic receptor 94a)
- Ir94b (Ionotropic receptor 94b)
- Ir94c (Ionotropic receptor 94c)
- Ir94d (Ionotropic receptor 94d)
- Ir94e (Ionotropic receptor 94e)
- Ir94f (Ionotropic receptor 94f)
- Ir94g (Ionotropic receptor 94g)
- Ir94h (Ionotropic receptor 94h)
- KaiR1D (Kainate-type ionotropic glutamate receptor subunit 1D)
- Nmdar1 (NMDA receptor 1)
- Nmdar2 (NMDA receptor 2)

Kekkons (KEK) (6):
kek1, kek2, kek3, kek4, kek5, kek6

Beat family (BEAT) (14):
- beat-Ia (beaten path Ia)
- beat-Ib (beaten path Ib)
- beat-Ic (beaten path Ic)
- beat-IIa (beaten path IIa)
- beat-IIb (beaten path IIb)
- beat-IIIa (beaten path IIIa)
- beat-IIIb (beaten path IIIb)
- beat-IIIc (beaten path IIIc)
- beat-IV (beaten path IV)
- beat-Va (beaten path Va)
- beat-Vb (beaten path Vb)
- beat-Vc (beaten path Vc)
- beat-VI (beaten path VI)
- beat-VII (beaten path VII)

Acetylcholine receptors (ACHR) (13):
nAChRalpha2, nAChRalpha4, nAChRalpha3, mAChR-B, nAChRalpha7, mAChR-A, nAChRbeta3, nAChRbeta2, mAChR-C, nAChRbeta1, nAChRalpha1, nAChRalpha6, nAChRalpha5

Irre cell recognition module cell adhesion molecules (IRM) (4):
- hbs (hibris)
- sns (sticks and stones)
- rst (roughest)
- kirre (kin of irre)

Roundabout (ROBO) (3):
- robo1 (roundabout 1)
- robo2 (roundabout 2)
- robo3 (roundabout 3)

Receptor guanylate cyclases (RGC) (8):
Gyc76C, CG34357, CG3216, CG42637, CG31183, Gyc32E, CG10738, CG33958

Integrins (ITG) (7):
if ItgaPS4 scb mys Itgbn mew ItgaPS5

Receptor protein tyrosine phosphatases (RPTP) (7):
- Ptp69D (Protein tyrosine phosphatase 69D)
- Ptp99A (Protein tyrosine phosphatase 99A)
- CG42327 (uncharacterized protein)
- Ptp10D (Protein tyrosine phosphatase 10D)
- Lar (Leukocyte-antigen-related-like)
- Ptp4E (Protein tyrosine phosphatase 4E)
- Ptp52F (Protein tyrosine phosphatase 52F)

Identifier: FBgg0001106
Child terms with annotated genes: Ligand-gated chloride channel subunits (LGCC) (12); Scavenger-like receptors (SCAVL) (30); Down syndrome cell-adhesion molecules (DSCAM) (4); Unclassified transmembrane receptors (TMR-U) (10); Side family (SIDE) (8); G protein coupled receptors (GPCR) (117); Cadherins (CDH) (17); Plexins (PLXN) (2); Receptor related to tyrosine kinase (RYK) (3); Tgf-beta receptor family (TGF-R) (5); Tumor necrosis factor receptors (TNFR) (2); Receptor tyrosine kinases (RTK) (17); Chemoreceptors (CHEMOR) (134); Klingon subfamily of wirins (KLG) (4); Toll receptors (TLR) (9); Ionotropic glutamate receptor superfamily (IGLURS) (74); Kekkons (KEK) (6); Beat family (BEAT) (14); Acetylcholine receptors (ACHR) (13); Irre cell recognition module cell adhesion molecules (IRM) (4); Roundabout (ROBO) (3); Receptor guanylate cyclases (RGC) (8); Integrins (ITG) (7); Receptor protein tyrosine phosphatases (RPTP) (7)
